# P3.pp

Organism: Caenorhabditis elegans
Source: Alliance of Genome Resources curated wild-type expression

Posterior daughter cell of P3.p, fuses into postembryonic large hypodermal syncytium in hermaphrodite.

Genes expressed here (21):
- alx-1 (Apoptosis-linked gene 2-interacting protein X 1): (Nematoda Life Stage, in situ reporter) PMID:16236769
- chw-1 (CHp/Wrch Rho-like protein homolog): (L3 larva Ce, in situ reporter) PMID:26208319; (L4 larva Ce, in situ reporter) PMID:26208319
- cki-2 (Cyclin-dependent kinase inhibitor domain-containing protein): (Nematoda Life Stage, in situ reporter) PMID:19597327
- daf-12 (Nuclear hormone receptor HR3;Nuclear hormone receptor family member daf-12): (Nematoda Life Stage, in situ reporter) PMID:10859169
- ddb-1 (DNA damage-binding protein 1): (Nematoda Life Stage, in situ reporter) PMID:17145765
- ect-2 (Protein ECT2): (Nematoda Life Stage, in situ reporter) PMID:16170304
- eff-1 (Protein kinase domain-containing protein): (Nematoda Life Stage, in situ reporter) PMID:12502736
- egl-18 (Putative transcription factor egl-18): (Nematoda Life Stage, in situ reporter) PMID:14975731; (Nematoda Life Stage, in situ reporter) PMID:12399309
- eor-1 (C2H2-type domain-containing protein;Zinc finger protein): (Nematoda Life Stage, in situ reporter) PMID:12130541
- eor-2 (EOR-2): (Nematoda Life Stage, in situ reporter) PMID:12130541
- eps-8 (SAM domain-containing protein;SH3 domain-containing protein): (Nematoda Life Stage, in situ reporter) PMID:16688213
- let-765 (Protein strawberry notch homolog): (Nematoda Life Stage, in situ reporter) PMID:20230814
- lin-12 (lin-12/Notch intracellular domain): (Nematoda Life Stage, in situ reporter) PMID:8647389; (Nematoda Life Stage, in situ reporter) PMID:9671583
- lin-36 (Protein lin-36): (Nematoda Life Stage, in situ reporter) PMID:10393123
- nlp-26 (Neuropeptide-Like Protein): (L3 larva Ce, in situ reporter) PMID:32439759; (L2 larva Ce, in situ reporter) PMID:32439759
- plx-1 (Sema domain-containing protein): (Nematoda Life Stage, in situ reporter) PMID:15936335; (Nematoda Life Stage, in situ reporter) PMID:11959816
- sel-2 (Putative neurobeachin homolog): (Nematoda Life Stage, in situ reporter) PMID:17215302
- smp-1 (Sema domain-containing protein;Semaphorin-1A): (Nematoda Life Stage, in situ reporter) PMID:15936335
- sur-2 (Mediator of RNA polymerase II transcription subunit 23): (Nematoda Life Stage, in situ reporter) PMID:7557379
- vang-1 (Vang-like protein): (Nematoda Life Stage, in situ reporter) PMID:18724937
- vav-1 (Protein vav;Protein vav-1): (Nematoda Life Stage, in situ reporter) PMID:16239437

Identifier: WBbt:0004153
Parent terms: is a hyp7 precursor cell
